Organism: Homo sapiens
Source: DisGeNET, curated associations
Class: Disease or Syndrome

Associated genes (8):
- LMNA (lamin A/C): score 0.60; CTD, GENOMICS_ENGLAND; 5 papers
- PPARG (peroxisome proliferator activated receptor gamma): score 0.60; CTD; 1 papers
- PLIN1 (perilipin 1): score 0.37; CTD; 0 papers
- CAV1 (caveolin 1): score 0.31; CTD; 1 papers
- LIPE (lipase E, hormone sensitive type): score 0.31; CTD; 0 papers
- CIDEC (cell death inducing DFFA like effector c): score 0.31; CTD; 0 papers
- ADRA2A (adrenoceptor alpha 2A): score 0.30; GENOMICS_ENGLAND; 1 papers
- AKT2 (AKT serine/threonine kinase 2): score 0.30; CTD; 1 papers

Disease: Familial partial lipodystrophy
UMLS: C0271694
